Organism: Homo sapiens
Source: ChEA3 tissue library, hematopoietic
Content: genes co-expressed with the factor in samples of this tissue

Co-expressed genes (300):
RP5-884C9.3, KRTAP4-12, KRT18P50, RP11-421B23.2, OR6C66P, AC015818.6, OR8C1P, OR2N1P, AF277315.13, RP1-203C2.2, OR11K1P, RP11-348H3.5, RP11-5P18.3, LIN28AP2, RP11-479G22.7, OR5H4P, OR8Q1P, AC011155.1, RP5-1024G6.9, RP11-813N20.2, KAT7, OR10AC1, PRTG, SHISA6, RP11-804M7.2,
ANK3, RPS26P2, PODXL, HNRNPCL3, SP6, COL8A1, ATRX, RP6-60B16.1, EVX1, SALL1, PPM1K, FBN2, SLCO2A1, CDX2, HAND1, NCALD, DIO3, LIN28A, AC016717.1, LRRN1, CLDN6, SOX17, ITLN2, CST1, SP5,
SFRP2, GJD2, FTH1P2, ACTC1, RP11-420H19.3, RP11-283C24.2, OR2AP1, BAMBI, FLRT3, RPRM, KRT8, TMEM132C, FREM2, HAPLN1, CST2, APLNR, COL11A1, AC079767.3, UNC93A, NKX1-2, DCD, BMP4, CCKBR, CFC1B, SYTL5,
KRT16P1, ISM1, OR13C8, OR7E101P, COL4A6, MATN3, LHX1, GJA1, KRT18, AC131056.6, MOCS1P1, SPRY4, ZIC3, FBLN2, RP11-129I12.3, TENM3, MYL7, GLI3, RP11-237P21.1, LPAR4, RP11-449J3.3, KRT16P2, FTH1P15, AC009413.2, EIF4A1P1,
RP11-983G14.2, PLCE1, RP11-313E4.1, CFC1, SLC39A2, MMP15, COL26A1, RSPO2, IRS4, KRT28, HEPACAM, RPL7AP73, NES, RPS26P30, ARHGAP40, CST4, IFNWP2, RPL36AP43, DNASE1, GPM6A, MRPS18BP2, ALPK3, ACTL7A, ANKRD1, SEZ6,
OR5H5P, RPS19P1, GATA4, OR2H5P, VANGL2, CACNA2D2, SPATA31C2, PEG10, S100A7P3, ANO4, PITX2, DLL3, OR4S1, RP11-505K1.1, RP11-40A7.2, KRT16P3, HOXC11, FAM184B, TBXT, NTS, LYPD6, TEAD2, ZNG1C, SPEM1, SIX3,
HNRNPA1P54, PRR9, SHISA3, BTBD7P1, VSTM2B, CAMSAP3, FSCN1, TRABD2B, MAGEB17, SIPA1L2, FLT1, SACK1B, GPR37, PMP22, GPRC5B, EIF3KP3, KLHL4, LIN28B, RP11-471G13.2, RNF152, COL18A1, GDF1, IGF2BP1, ABCA11P, RGS16,
RP11-483E23.10, EFS, ZNHIT1, MXRA5Y, MYO3A, SPINK5, CGNL1, RPS23P8, AFDN, NPAP1P4, BICC1, NEDD9, GSTA2, MT1M, FBN3, PANX3, RAB15, RPL32P28, WLS, FGF8, POLR3B, WASF1P1, SLITRK4, ADAMTS12, ATP5MC1P8,
AC007283.4, RP11-359E7.3, TIGD5, MARCKSL1P2, UBE2SP1, GATA6, MSX2, S1PR2, NKX2-8, RGS21, MGAT2P1, PWWP3B, CDH11, RHOV, MCHR1, CDH2, SLC7A8, HMGN1P19, FGF19, SOX9, RP11-290O12.1, DBN1, PCDHGC4, KRT8P36, ABCC8,
OVCH1, HEY2, LAMA1, GLRA4, BMP2, RSPO3, OR7E105P, KDR, DDX18P1, DAB2IP, HAS2, SLC6A6, FRAS1, FIGNL2, COL4A1, TBX20, BTBD9, ZNF423, SLC60A2P1, NXPH2, RHOBTB3, DAG1, RP4-569D19.5, TUBB2B, OR10H2,
RPSAP48, CALCR, BRPF3, CNNM2, GOLM2, SCGB1D1, SOX11, CXCL14, ITGAV, OR5AC4P, SLC25A5P9, EYA1, TMEM88, CTD-2224J9.4, CNTNAP2, NLGN4X, E2F6P1, SNRPFP1, RCOR2, COL5A2, ST6GALNAC3, RP11-538P18.1, SERPINH1, FLNC, HSFX2,
TPH1, RBM24, HCN4, GJA5, TTC28, AC009963.5, MDK, RP13-644M16.3, P3H2, COX7BP1, TP53I11, OR6C7P, AC073415.2, CTD-2537I9.19, RP5-901A4.4, KITLG, TEAD1, MAP1B, TCAF1P1, SP8, RP1-161N10.1, COL5A1, RP1-249C1.1, DSP, CD47

Transcription factor: EMX1 (empty spiracles homeobox 1)
